GO term: negative regulation of transcription of nucleolar large rRNA by RNA polymerase I
Species: Rattus norvegicus
Database: Gene Ontology annotations
Description: Any process that stops, prevents or reduces the frequency, rate or extent of transcription of nuclear large rRNA transcript mediated by RNA polymerase I.
Identifier: GO:1901837
Synonyms: down regulation of transcription of nuclear large rRNA transcript from RNA polymerase I promoter; down regulation of transcription of nuclear rRNA large Pol I transcript; down-regulation of transcription of nuclear large rRNA transcript from RNA polymerase I promoter; down-regulation of transcription of nuclear rRNA large Pol I transcript; downregulation of transcription of nuclear large rRNA transcript from RNA polymerase I promoter; downregulation of transcription of nuclear rRNA large Pol I transcript
Parent terms: is a negative regulation of transcription by RNA polymerase I; is a regulation of transcription of nucleolar large rRNA by RNA polymerase I
Regulates: negatively regulates nucleolar large rRNA transcription by RNA polymerase I
Aspect: biological process
Evidence codes: IBA biological aspect of ancestor; IEA electronic annotation; ISO sequence orthology

Genes annotated directly (5):
- Macroh2a2 (macroH2A.2 histone): involved in, ISO
- Macroh2a1 (macroH2A.1 histone): involved in, IBA; IEA; ISO
- Dedd (death effector domain-containing): acts upstream of or within, ISO
- Nop53 (NOP53 ribosome biogenesis factor): involved in, IEA; ISO
- Crebbp (CREB binding lysine acetyltransferase): involved in, ISO
